Disease: megaloblastic anemia
Species: Drosophila melanogaster
Database: Alliance of Genome Resources disease annotations
Description: A macrocytic anemia that is characterized by inhibition of DNA synthesis during red blood cell production.
Identifier: DOID:13382
Synonyms: megaloblastic anaemia; megaloblastic anemias; recessive hereditary megaloblastic anaemia 1
Parent terms: is a macrocytic anemia
Child terms with annotated genes: combined immunodeficiency and megaloblastic anemia with or without hyperhomocysteinemia (1); thiamine-responsive megaloblastic anemia syndrome (3); pernicious anemia (1); Homocystinuria-Megaloblastic Anemia (1)
Evidence codes: IEA electronic annotation

Associated genes (6):
- CG3556 (uncharacterized protein): implicated via orthology, IEA based on TCN2 (Hsa)
- CG6574 (uncharacterized protein): implicated via orthology, IEA based on SLC19A1 (Hsa), SLC19A2 (Hsa)
- Dhfr (Dihydrofolate reductase): implicated via orthology, IEA based on DHFR (Hsa)
- Amnionless (amnionless): implicated via orthology, IEA based on AMN (Hsa)
- CG14694 (uncharacterized protein): implicated via orthology, IEA based on SLC19A1 (Hsa), SLC19A2 (Hsa)
- CG17036 (uncharacterized protein): implicated via orthology, IEA based on SLC19A1 (Hsa), SLC19A2 (Hsa)

Further genes annotated to more specific terms (2):
CG14882, pug
